Organism: Homo sapiens
Source: Harmonizome dataset TISSUES Text-mining Tissue Protein Expression Evidence Scores
Set type: tissue
Association: protein-tissue associations from automated text-mining of biomedical literature
Measurement: association by text-mining

Genes (167):
TAC1, PPP1R14A, MLN, STAT6, MLNR, NTS, PPP1R12A, IGFBP5, CCK, VIP, TACR1, MYLK3, PRKG1, KNG1, LMOD1, GRP, IGF1, RGS4, PEX7, LSM5, CALCA, SMTN, TRPC7, IL1B, TAC3,
BTAF1, NOSIP, GAL, MYH11, SST, HTR4, TRPC4, TACR2, PEX5, KIT, SAE1, MPO, IL12A, GUCY2C, HTR3A, NPR1, KPTN, CALD1, CALM3, CALM2, CALM1, CRIP2, HMOX2, IRAG1, KCNN3,
UTS2B, GAST, IGFBP3, HM13, MS4A3, SRF, NLE1, NPS, GDNF, TACR3, NKX2-3, SMTNL1, MYLK, PEX1, DUSP10, H1-10, DAPK3, TRPC5, RND2, ACHE, GCG, NMB, CAV1, TAGLN, PYGB,
MYL6, PYGL, PYGM, NOS1, TBK1, P2RY1, EDNRB, DPP6, PRKCD, KCNB2, DNAH8, PTGS2, MYOCD, HIP1, NT5E, GLP2R, SUCLG2, PPY, TPM1, FKBP1A, PKN1, HRH1, NPY, LAMA5, GNAQ,
STIM2, PRCC, ADCY2, CAV3, RND3, RET, TGFB1, BHLHE22, CHRM3, ELAVL3, LCT, F2RL1, TRPC1, SLC8A2, HOXA4, GPR55, RASGRF1, S100A2, PLCB1, ACTG2, ICAM1, BCAM, SH2B3, BCHE, GML,
NOS3, TRPC6, FN1, NOS2, TRPM4, S100A1, IL4I1, KCNK2, RETNLB, MRAP, IL18BP, RB1, SCN5A, IL9, NR1I2, MTSS1, AKT1, GFRA1, ATP2B1, CARTPT, HRH2, CNR1, PLS1, SMAD2, HSPA4,
PSCA, POLG, CALCRL, HSPA9, RAP2B, RAB1B, SAR1A, ARF3, ATP2A2, GLP1R, ICAM2, KLKB1, IL11, NFKBIA, SERPINA4, UCN, AIRE

Gene list: intestinal muscle
